Relations of Homo sapiens PKLR in MSigDB transcription factor motif sets, through Pathway Commons

PKLR has its expression controlled by GATA1; HNF1A [PMID 11575290]; HNF4A; MECOM; NFE2L1.